Organism: Macaca mulatta
Source: Gene Ontology annotations
Aspect: molecular function
Evidence codes: IEA electronic annotation

Genes annotated directly: enables, IEA (4):
BMP2, PTPA, ITGA1, PLEK

Further genes annotated to more specific terms (22):
PPP2R5D, VRK3, B3GAT3, HSP90AB1, PPP4R3A, PPP1R15A, A0A5F7ZSY3, GNA12, IGFBP3, PHACTR4, F6PNW7, PPP2R5A, AMBRA1, CALM1, CD33, CALM2, VCAN, PPP2R5B, PPP4R3B, PPP2R5C, TIPRL, CALM3

GO term: phosphatase activator activity
Binds to and increases the activity of a phosphatase.
Identifier: GO:0019211
Parent terms: is a enzyme activator activity; is a phosphatase regulator activity
Child terms with annotated genes: protein phosphatase activator activity (23)
